Gene list: TG(14:0/20:4(8Z,11Z,14Z,17Z)/22:4(7Z,10Z,13Z,16Z))
Species: Homo sapiens
Database: Harmonizome dataset HMDB Metabolites of Enzymes
Link: http://www.hmdb.ca/metabolites/HMDB42832
Set type: metabolite
Association: protein-metabolite associations by manual literature curation
Measurement: association by literature curation

Genes (34):
- APOA4 (apolipoprotein A4)
- CEL (carboxyl ester lipase)
- MTTP (microsomal triglyceride transfer protein)
- LIPA (lipase A, lysosomal acid type)
- PNLIP (pancreatic lipase)
- CD36 (CD36 molecule (CD36 blood group))
- MOGAT3 (monoacylglycerol O-acyltransferase 3)
- PNLIPRP1 (pancreatic lipase related protein 1)
- APOA5 (apolipoprotein A5)
- LIPF (lipase F, gastric type)
- APOC3 (apolipoprotein C3)
- MGLL (monoglyceride lipase)
- CPT1B (carnitine palmitoyltransferase 1B)
- CES1 (carboxylesterase 1)
- APOE (apolipoprotein E)
- CPT2 (carnitine palmitoyltransferase 2)
- PLB1 (phospholipase B1)
- LIPC (lipase C, hepatic type)
- SLC27A1 (solute carrier family 27 member 1)
- PNLIPRP2 (pancreatic lipase related protein 2 (gene/pseudogene))
- PNPLA4 (patatin like domain 4, phospholipase and triacylglycerol lipase)
- MOGAT1 (monoacylglycerol O-acyltransferase 1)
- LIPE (lipase E, hormone sensitive type)
- LPL (lipoprotein lipase)
- APOB (apolipoprotein B)
- LIPG (lipase G, endothelial type)
- MOGAT2 (monoacylglycerol O-acyltransferase 2)
- CPT1A (carnitine palmitoyltransferase 1A)
- CETP (cholesteryl ester transfer protein)
- DGAT2 (diacylglycerol O-acyltransferase 2)
- APOA1 (apolipoprotein A1)
- DGAT1 (diacylglycerol O-acyltransferase 1)
- P4HB (prolyl 4-hydroxylase subunit beta)
- PNPLA3 (patatin like domain 3, 1-acylglycerol-3-phosphate O-acyltransferase)
